Set: Tyrosine
Organism: Homo sapiens
Source: Harmonizome dataset MW Enzyme Metabolite Associations
Set type: metabolite
Association: protein-metabolite associations from low-throughput or high-throughput metabolomics studies
Measurement: association by data aggregation
Link: https://www.kegg.jp/entry/C00082

Genes (11):
- DDC (dopa decarboxylase)
- TYR (tyrosinase)
- TH (tyrosine hydroxylase)
- PAH (phenylalanine hydroxylase)
- YARS2 (tyrosyl-tRNA synthetase 2)
- YARS1 (tyrosyl-tRNA synthetase 1)
- GOT1 (glutamic-oxaloacetic transaminase 1)
- GOT2 (glutamic-oxaloacetic transaminase 2)
- THPO (thrombopoietin)
- TAT (tyrosine aminotransferase)
- IL4I1 (interleukin 4 induced 1)
